ZRSR2
Homo sapiens, Enrichr library BioPlex 2017

Set type: proteins that physically interact with the named protein or belong to its complex
Resource: http://bioplex.hms.harvard.edu/

Genes (36):
C1QBP, CCDC97, CDK11B, CHERP, GPATCH11, HAL, JMJD6, NKTR, PDCD7, RBM17, RBM5, RNPC3, RPL26L1, RPL5, SERPINB8, SF3A1, SF3A3, SF3B1, SF3B2, SLC4A1AP, SNRNP35, SNRNP48, SNRPE, SNRPF, SNRPG,
SNRPN, SPTY2D1, SRPK1, SRPK2, SSX2IP, TRPM3, TTC33, U2SURP, ZCRB1, ZMAT5, ZRSR2P1
